GO term: mitochondrial tRNA pseudouridine(27/28) synthase activity
Species: Sus scrofa
Database: Gene Ontology annotations
Description: Catalysis of the reaction: uridine(27/28) in mitochondrial tRNA = pseudouridine(27/28) in mitochondrial tRNA.
Identifier: GO:0160153
Parent terms: is a tRNA pseudouridine synthase activity
Aspect: molecular function
Evidence codes: IEA electronic annotation

Genes annotated directly (1):
- PUS1 (pseudouridine synthase 1): enables, IEA
